# PE(22:2(13Z,16Z)/22:1(13Z))

Organism: Homo sapiens
Source: Harmonizome dataset HMDB Metabolites of Enzymes
Set type: metabolite
Association: protein-metabolite associations by manual literature curation
Measurement: association by literature curation

Genes (42):
ABHD4 ATP10A ATP10B ATP10D ATP11A ATP11B ATP11C ATP8A1 ATP8A2 ATP8B1 ATP8B2 ATP8B3 ATP8B4 ATP9A CEPT1 NAPEPLD PEBP1 PEBP4 PEMT PISD PLA2G10 PLA2G12B PLA2G1B PLA2G2D PLA2G2E
PLA2G2F PLA2G3 PLA2G4A PLA2G4B PLA2G5 PLA2G6 PLD1 PLD2 PLD3 PLD4 PLSCR1 PLSCR2 PLSCR3 PLSCR4 PLSCR5 PLTP SELENOI

Link: http://www.hmdb.ca/metabolites/HMDB09568
